Organism: Mus musculus
Source: Gene Ontology annotations
Aspect: biological process
Further genes annotated only to more specific terms: 334
Evidence codes: IBA biological aspect of ancestor; IDA direct assay; IEA electronic annotation; IGI genetic interaction; IMP mutant phenotype; ISO sequence orthology; ISS sequence or structural similarity; TAS traceable author statement

Genes annotated directly (208):
- Flcn: acts upstream of or within positive effect, IGI with Fnip1, Fnip2 (occurs in metanephros) PMID:25775561
- Lefty1: acts upstream of or within, IGI with Cer1 (negatively regulates cell population proliferation) PMID:15004567
- Jak2: acts upstream of or within, IMP PMID:11821424
- Cxcl12: acts upstream of or within, IGI with Ackr3 (occurs in fibroblast) PMID:22956548; IGI with Tpbg (occurs in fibroblast) PMID:22956548
- Tbrg1: involved in, IEA; ISO; ISS PMID:17110379
- Smad1: acts upstream of or within, IMP (negatively regulates cell population proliferation) PMID:15899870
- Msx1: acts upstream of or within, IGI with Msx2 PMID:17601530
- Sirt6: involved in, IMP PMID:23217706
- Klf13: involved in, IMP PMID:18285334
- Trim24: acts upstream of or within, IGI with Rara (negatively regulates cell population proliferation) PMID:18026104; IMP (negatively regulates cell population proliferation) PMID:18026104
- AY074887: acts upstream of or within, IDA (negatively regulates cell population proliferation) PMID:16963447
- Nrk: acts upstream of or within, IMP PMID:21715335
- Agtpbp1: acts upstream of or within, IGI with Agbl4 PMID:29593216; IMP PMID:29593216
- Igf1: acts upstream of or within, IGI with Lif (negatively regulates cell population proliferation) PMID:16691571; IMP (negatively regulates cell population proliferation) PMID:16691571
- Foxo4: acts upstream of or within, IDA PMID:12048180 | involved in, ISS; IEA; ISO
- Fgfrl1: acts upstream of or within, IDA PMID:12813049
- Fzd5: acts upstream of or within, IMP PMID:18791178
- Tspan32: acts upstream of or within, IGI with Cd37 (negatively regulates cell population proliferation) PMID:20709950
- Phf14: acts upstream of or within, IMP PMID:22730381
- Nfib: acts upstream of or within, IMP (negatively regulates cell population proliferation) PMID:15632069
- Bmp4 (bone morphogenetic protein 4): acts upstream of or within, IGI with Nog (negatively regulates cell population proliferation) PMID:18028901; ISO PMID:9187146 | involved in, ISS; ISO
- Etv3 (ets variant 3): involved in, IDA (occurs in promyelocyte; part of cellular response to granulocyte macrophage colony-stimulating factor stimulus) PMID:12007404
- Tff1 (trefoil factor 1): acts upstream of or within, IMP (negatively regulates cell population proliferation) PMID:8824193
- Mmrn2: involved in, IDA PMID:25745997; IEA; ISO
- Kifap3: acts upstream of or within, IMP (negatively regulates cell population proliferation) PMID:15834408
- Eif2ak1: involved in, IDA PMID:11050009
- Nr2e3: acts upstream of or within, IMP (negatively regulates cell population proliferation) PMID:12407160
- Asph: acts upstream of or within, IGI with Apc (negatively regulates cell population proliferation) PMID:11773073
- Clmn: acts upstream of or within, IDA PMID:22001116 | involved in, IBA
- Ddr1: acts upstream of or within, IMP (negatively regulates cell population proliferation) PMID:12397034
- Tpbg: acts upstream of or within, IGI with Cxcl12 (occurs in fibroblast) PMID:22956548; IGI with Ackr3 (occurs in fibroblast) PMID:22956548
- Pten: acts upstream of or within, IGI with Tsc2 (negatively regulates cell population proliferation) PMID:16027168; IMP (negatively regulates cell population proliferation) PMID:16027169 | involved in, IEA; ISS; ISO
- Jun: acts upstream of or within, IGI with Apc (negatively regulates cell population proliferation) PMID:16007074
- Cer1: acts upstream of or within, IGI with Lefty1 (negatively regulates cell population proliferation) PMID:15004567
- Smyd2: involved in, IDA PMID:16805913
- Lbx1 (ladybird homeobox 1): acts upstream of or within, IMP (negatively regulates cell population proliferation) PMID:12522123
- Ackr3: acts upstream of or within, IGI with Cxcl12, Tpbg (occurs in fibroblast) PMID:22956548
- Csk: acts upstream of or within, IGI with Cdh5 PMID:15861137; IMP PMID:15861137 | involved in, ISO; IEA
- Bmp2: acts upstream of or within, IGI with Gpc3 PMID:15925496; ISO PMID:9187146 | involved in, ISO
- Ulk1: involved in, IDA PMID:21795849; ISO
- Fntb: acts upstream of or within, IMP (negatively regulates cell population proliferation) PMID:15837621
- Bmpr2: involved in, IMP (part of semi-lunar valve development) PMID:19409885; IEA
- Ptch1: acts upstream of or within, IMP PMID:16489008 | involved in, IMP PMID:11331587
- Cav2: acts upstream of or within, IMP (negatively regulates cell population proliferation) PMID:17200204
- Mir219a-2 (microRNA 219a-2): acts upstream of or within, IDA PMID:20223197
- Lzts2: acts upstream of or within, IMP (negatively regulates cell population proliferation) PMID:23275340
- Nf2: acts upstream of or within, IMP (negatively regulates cell population proliferation) PMID:10887156; IMP PMID:9553042 | involved in, IBA; IEA; ISO
- Pparg: acts upstream of or within, IMP (negatively regulates cell population proliferation) PMID:12370429 | involved in, ISO
- Abi3bp: involved in, IMP (occurs in cardiocyte) PMID:25296984
- Gata3: acts upstream of or within, IMP (negatively regulates cell population proliferation) PMID:16319112; IMP (negatively regulates cell population proliferation) PMID:19623612
- Ski (ski proto-oncogene): involved in, ISS; ISO; IEA
- Slfn1: acts upstream of or within, IDA PMID:9846487
- Agt: acts upstream of or within, IMP (negatively regulates cell population proliferation) PMID:10318840; IMP (negatively regulates cell population proliferation) PMID:11606482; IMP (negatively regulates cell population proliferation) PMID:8675666
- Pdpn: involved in, IMP PMID:25347465
- Sox9: acts upstream of or within, IMP (negatively regulates cell population proliferation) PMID:17698607
- Rbm10: acts upstream of or within, IDA PMID:19508861; IGI with Agtr1a (negatively regulates cell population proliferation) PMID:19508861
- Tsc2: acts upstream of or within, IMP (negatively regulates cell population proliferation) PMID:10096549; IMP (negatively regulates cell population proliferation) PMID:10491404; IMP PMID:10827137; IGI with Pten (negatively regulates cell population proliferation) PMID:16027168; 1 more | involved in, ISO
- Spry2: acts upstream of or within, IDA PMID:11585837
- Klf11: acts upstream of, ISO
- Skap2: acts upstream of or within, IMP PMID:11063873
- Trp53inp1: involved in, IMP PMID:19118006
- Fth1: involved in, ISS
- Vsx2: acts upstream of or within, IMP (negatively regulates cell population proliferation) PMID:16384989
- Ggnbp2: acts upstream of or within, IDA (occurs in trophoblast cell) PMID:26764350; IMP (occurs in trophoblast cell; occurs in inner ear labyrinth) PMID:26764350
- Cebpa: acts upstream of or within, IMP (negatively regulates cell population proliferation) PMID:15073037 | involved in, IDA PMID:11672531; IDA PMID:14660596; ISO; IEA
- Nf1: acts upstream of or within, IMP (negatively regulates cell population proliferation) PMID:10383727; IMP (negatively regulates cell population proliferation) PMID:10442636; IMP (negatively regulates cell population proliferation) PMID:10498620; IGI with Trp53 PMID:10591652; 17 more
- Xirp1: acts upstream of or within, IMP PMID:17855775
- Jarid2: acts upstream of or within, IMP (negatively regulates cell population proliferation) PMID:15870077
- Nup62: involved in, IMP PMID:11489947; ISS; IEA; ISO
- Nox4 (NADPH oxidase 4): involved in, IMP PMID:10869423
- Ereg: involved in, IDA PMID:7706296
- Atg101: involved in, IDA PMID:21795849; IEA; ISO
- Rb1cc1: involved in, IDA PMID:21795849; IEA; ISO
- Myog: involved in, IDA PMID:22847234
- B4galt1: acts upstream of or within, IMP (negatively regulates cell population proliferation) PMID:9155011; IGI with Egf PMID:7641815; IGI with Egfr PMID:7641815
- Prkca: acts upstream of or within, IGI with Apc (negatively regulates cell population proliferation) PMID:17956267
- Inca1: acts upstream of or within, IDA PMID:21540187; IGI with UniProtKB:Q8WYH8 (negatively regulates cell population proliferation) PMID:21750715; IMP (negatively regulates cell population proliferation) PMID:21750715 | involved in, IBA
- Tsg101: acts upstream of or within, IDA PMID:11943869
- Gli3: acts upstream of or within, IGI with Shh (negatively regulates cell population proliferation) PMID:16396903; IMP (negatively regulates cell population proliferation) PMID:16396903; IMP PMID:17328886; IGI with Fgf2 (negatively regulates cell population proliferation) PMID:20570969; 1 more
- Tgfb2: involved in, ISS; ISO; IEA
- Ripply3: acts upstream of or within, IMP (negatively regulates cell population proliferation) PMID:25053427
- Cd37: acts upstream of or within, IGI with Tspan32 (negatively regulates cell population proliferation) PMID:20709950
- Zeb1: acts upstream of or within, IMP (negatively regulates cell population proliferation) PMID:18436818
- Stk4: acts upstream of or within, IGI with Stk3 (negatively regulates cell population proliferation) PMID:19786569; IGI with Stk3 (negatively regulates cell population proliferation) PMID:20080598
- Dusp1: involved in, IMP PMID:8355678
- Slfn3: acts upstream of or within, IDA PMID:9846487
- Cdkn1a: acts upstream of or within, IMP PMID:12759355; IMP PMID:14712235 | involved in, IEA; ISO
- Wdr77 (WD repeat domain 77): acts upstream of or within, IGI with UniProtKB:P10275 PMID:18356297
- Fezf1: involved in, IMP PMID:20431123
- Fezf2: involved in, IMP PMID:20431123
- Tax1bp3 (Tax1 (human T cell leukemia virus type I) binding protein 3): acts upstream of or within, IDA PMID:12874278
- Slit3: acts upstream of or within, IGI with Slit2 PMID:18829537 | involved in, IEA
- Fnip1: acts upstream of or within positive effect, IGI with Flcn, Fnip2 (occurs in metanephros) PMID:25775561
- Ifna11: involved in, IDA PMID:15254193
- Timp2: acts upstream of or within, IDA PMID:15901773 | involved in, ISO
- Tgfb1: acts upstream of or within, TAS PMID:8421714 | involved in, ISS; IEA; ISO
- Smad4: acts upstream of or within, IGI with Apc (negatively regulates cell population proliferation) PMID:10626800; IGI with Apc (negatively regulates cell population proliferation) PMID:11197776; IGI with Gpc3 (negatively regulates cell population proliferation) PMID:15925496; IGI with Bmp2 (negatively regulates cell population proliferation) PMID:15925496; 1 more
- Tfap2a: acts upstream of or within, IMP (negatively regulates cell population proliferation) PMID:16449191 | involved in, ISO
- Ndrg1: involved in, IMP PMID:23555679
- Mtbp: acts upstream of or within, IDA PMID:10906133
- Chd5: involved in, IMP PMID:17289567; IMP PMID:23318260
- Rb1: acts upstream of or within, IGI with Nf1 (negatively regulates cell population proliferation) PMID:11246230; IMP (negatively regulates cell population proliferation) PMID:15843406
- Fgfr3: acts upstream of or within, IMP (negatively regulates cell population proliferation) PMID:15708559; IGI with Fgfr2 (negatively regulates cell population proliferation) PMID:18455718
- Rarg: acts upstream of or within, IGI with Rarb (negatively regulates cell population proliferation) PMID:10075839
- Runx1: acts upstream of or within, IMP PMID:24582971
- Zbtb16: acts upstream of or within, IMP (negatively regulates cell population proliferation) PMID:10835630
- Pax6 (paired box 6): acts upstream of or within, IMP (negatively regulates cell population proliferation) PMID:15548580
- Six5 (sine oculis-related homeobox 5): acts upstream of or within, IMP (negatively regulates cell population proliferation) PMID:15163633
- Msx2: acts upstream of or within, IGI with Msx1 PMID:17601530
- Smarca2: acts upstream of or within, IMP (negatively regulates cell population proliferation) PMID:9843504 | involved in, ISS; ISO
- Irf6: acts upstream of or within, IGI with Sfn (negatively regulates cell population proliferation) PMID:17041603 | involved in, IEA; ISO
- Agbl4: acts upstream of or within, IGI with Agtpbp1 PMID:29593216; IMP PMID:29593216
- Ppp2r3d: acts upstream of or within, IDA PMID:9927208
- Ifitm1: involved in, ISS
- 4930503L19Rik: acts upstream of or within, IMP PMID:19622765
- Sh2b3 (SH2B adaptor protein 3): involved in, IMP (part of cellular response to interleukin-3; part of cellular response to chemokine) PMID:15337790
- Nupr1: involved in, IBA
- Nos3: involved in, IMP PMID:9466966
- Fgf10: acts upstream of or within, IDA (negatively regulates cell population proliferation) PMID:16141225
- Cav1: acts upstream of or within, IMP (negatively regulates cell population proliferation) PMID:12388077; IMP (negatively regulates cell population proliferation) PMID:17202321
- Serpine2: acts upstream of or within, IGI with F2 PMID:18398001
- Cdkn2b: involved in, IBA; ISO; IEA
- Cd200: involved in, IMP (occurs in CD11b-positive dendritic cell) PMID:11099416
- Fuz: involved in, IMP (occurs in Meckel's cartilage) PMID:21935430
- Bax: acts upstream of or within, IMP PMID:10762311
- Wt1: involved in, IBA; ISO
- Esr2: acts upstream of or within, IGI with Apc (negatively regulates cell population proliferation) PMID:18464259
- Tgfb3: acts upstream of or within, IDA (negatively regulates cell population proliferation) PMID:12815624 | involved in, ISS; ISO; IEA
- Il10: involved in, IMP (occurs in carotid artery segment) PMID:26808574; ISO; IEA
- Cdkn1b: acts upstream of or within, IMP PMID:11751454 | involved in, ISO; IEA
- Trp53 (transformation related protein 53): acts upstream of, ISO | acts upstream of or within, IGI with Nf1 PMID:10591652; IGI with Nf1 (negatively regulates cell population proliferation) PMID:10591653; IGI with Nf1 (negatively regulates cell population proliferation) PMID:10973261; IGI with Nf1 (negatively regulates cell population proliferation) PMID:11246230; 2 more | involved in, IMP PMID:19749791; IEA; ISO
- Dpt: acts upstream of or within, IDA PMID:14980498
- Hdac4: acts upstream of or within, IDA (negatively regulates cell population proliferation) PMID:15537544; IMP (negatively regulates cell population proliferation) PMID:15537544
- Vegfc: acts upstream of or within, IDA (negatively regulates cell population proliferation) PMID:20415667
- Gata1: acts upstream of or within, IMP (negatively regulates cell population proliferation) PMID:9233806
- E2f7: acts upstream of or within, IDA PMID:12893818
- Ptprj (protein tyrosine phosphatase receptor type J): involved in, IMP PMID:12771128; IEA; ISO
- Cdkn2c: acts upstream of or within, IGI with Men1 (negatively regulates cell population proliferation) PMID:17409423 | involved in, IEA; ISO
- Tgif1: acts upstream of or within, IMP (negatively regulates cell population proliferation) PMID:17082251
- Mir219a-1: acts upstream of or within, IDA PMID:20223197
- Hsf1: acts upstream of or within, IGI with Hsf4 (negatively regulates cell population proliferation) PMID:15483628
- Fgfr2: acts upstream of or within, IGI with Fgfr3 (negatively regulates cell population proliferation) PMID:18455718 | involved in, IEA
- Cd9 (CD9 antigen): acts upstream of or within, IDA (negatively regulates cell population proliferation) PMID:7650394
- Phox2b: acts upstream of or within, IMP (negatively regulates cell population proliferation) PMID:18506029
- Sav1: involved in, IBA
- Pth1r: acts upstream of or within, IMP (negatively regulates cell population proliferation) PMID:12194850
- Robo1: acts upstream of or within, IMP PMID:18829537
- Eef1e1: involved in, IDA PMID:15680327
- Dll1 (delta like canonical Notch ligand 1): involved in, IMP PMID:17960184
- Becn1: acts upstream of or within, IDA PMID:17589504
- Aimp2: acts upstream of or within, IDA PMID:12819782
- Rapgef2: involved in, IMP PMID:16272156; IEA; ISO
- Cyp1b1: involved in, IMP PMID:23568032
- Nkx3-1: acts upstream of or within, IGI with UniProtKB:P17936 PMID:19258508
- Drd2: acts upstream of or within, IMP (negatively regulates cell population proliferation) PMID:10537166; IMP (negatively regulates cell population proliferation) PMID:9140068; IMP (negatively regulates cell population proliferation) PMID:9247267; IGI with Prl (negatively regulates cell population proliferation) PMID:9247268; 2 more
- Csf1r: involved in, IMP (occurs in forebrain) PMID:22542597
- Inpp5d: acts upstream of or within, IDA PMID:8890215
- Pdx1: acts upstream of or within, IMP (negatively regulates cell population proliferation) PMID:18155690
- Igfbp3: acts upstream of or within, ISO | involved in, ISO
- Flt3: acts upstream of or within, IMP (negatively regulates cell population proliferation) PMID:7919361
- Prox1: acts upstream of or within, IMP (negatively regulates cell population proliferation) PMID:12692551 | involved in, IEA; ISO
- Nfe2: acts upstream of or within, IDA (occurs in erythroblast; negatively regulates cell population proliferation) PMID:11113182
- Fgf2: acts upstream of or within, IGI with Shh (negatively regulates cell population proliferation) PMID:10027293; IGI with Gli3 (negatively regulates cell population proliferation) PMID:20570969
- Apc: acts upstream of or within, IMP (negatively regulates cell population proliferation) PMID:10334197; IMP (negatively regulates cell population proliferation) PMID:10506110; IMP (negatively regulates cell population proliferation) PMID:10535960; IGI with Smad4 (negatively regulates cell population proliferation) PMID:10626800; 66 more | involved in, ISS; IEA; ISO
- Slit2: acts upstream of or within, IGI with Slit3 PMID:18829537 | involved in, IEA
- Bcl6: acts upstream of or within, IMP (negatively regulates cell population proliferation) PMID:15507530; IMP (negatively regulates cell population proliferation) PMID:15611242
- Slurp1: acts upstream of or within, IDA PMID:25168896 | involved in, IEA; ISO
- Klf4: acts upstream of or within, IDA PMID:8702718
- Ovol2: acts upstream of or within, IMP (negatively regulates cell population proliferation) PMID:16423343
- Fnip2 (folliculin interacting protein 2): acts upstream of or within positive effect, IGI with Flcn, Fnip1 (occurs in metanephros) PMID:25775561
- Notch1: acts upstream of or within, IMP (negatively regulates cell population proliferation) PMID:25535395 | involved in, IDA (occurs in aortic valve; part of aortic valve morphogenesis) PMID:26491108; IMP (occurs in pulmonary valve; part of pulmonary valve morphogenesis; occurs in aortic valve leaflet; part of aortic valve morphogenesis) PMID:26491108; ISS; IEA; 1 more
- Gpc3: acts upstream of or within, IGI with Bmp2 PMID:15925496; IGI with Smad4 PMID:15925496
- Plk5: involved in, IMP PMID:20100802; IDA PMID:21245385
- Celf1 (CUGBP, Elav-like family member 1): acts upstream of, ISO
- Kmt2a: acts upstream of or within, IMP (negatively regulates cell population proliferation) PMID:15640349
- Stat3: acts upstream of or within, IGI with Braf PMID:22891351
- Ambra1: acts upstream of or within, IMP PMID:17589504
- Ifitm3: acts upstream of or within, IDA PMID:15184081
- Inppl1: acts upstream of or within, IDA PMID:14502564
- Axin2: acts upstream of or within, IMP (negatively regulates cell population proliferation) PMID:15790973 | involved in, ISO
- Smarcb1: acts upstream of or within, IMP PMID:11095756; IMP PMID:11263494; IMP PMID:11313485
- Btg1: acts upstream of or within, IDA (negatively regulates cell population proliferation) PMID:14734530; ISO | involved in, ISS; IBA; IEA; ISO
- Bap1: acts upstream of or within, ISO PMID:9528852
- Cdh5: acts upstream of or within, IGI with Csk PMID:15861137
- Il24: involved in, ISO | acts upstream of or within, IDA PMID:18708357
- Ing5: acts upstream of or within, IGI with Inca1 (negatively regulates cell population proliferation) PMID:21750715; ISO | involved in, IEA; ISO
- Muc2: acts upstream of or within, IMP PMID:11872843
- Rarb: acts upstream of or within, IGI with Rarg (negatively regulates cell population proliferation) PMID:10075839
- Bcl11b: acts upstream of or within, IDA PMID:12565905
- Trim35: acts upstream of or within, IDA PMID:14662771
- Lif: acts upstream of or within, IGI with Igf1 (negatively regulates cell population proliferation) PMID:16691571
- Pml: acts upstream of or within, IMP PMID:9488655 | involved in, IEA; ISO
- Bcl2: acts upstream of or within, IMP PMID:8663032
- Twist2: acts upstream of or within, IMP (negatively regulates cell population proliferation) PMID:19090621
- Rbpj: acts upstream of or within, IMP (negatively regulates cell population proliferation) PMID:17079689
- Gdf11 (growth differentiation factor 11): acts upstream of or within, IMP (negatively regulates cell population proliferation) PMID:15548585
- Tsc1: acts upstream of or within, IMP (negatively regulates cell population proliferation) PMID:11438694 | involved in, IBA; ISO
- Ier3ip1: acts upstream of or within, IMP PMID:36322741
- Bmp7: acts upstream of or within, IMP (negatively regulates cell population proliferation) PMID:16854970 | involved in, IEA
- Spry1: acts upstream of or within, IDA PMID:11585837
- Stk3: acts upstream of or within, IGI with Stk4 (negatively regulates cell population proliferation) PMID:19786569; IGI with Stk4 (negatively regulates cell population proliferation) PMID:20080598
- Atg13: involved in, IDA PMID:21795849; IEA; ISO
- Ptges: acts upstream of or within, IGI with Apc (negatively regulates cell population proliferation) PMID:18485889
- Lyn: involved in, IMP PMID:14726379; IMP PMID:16116174; ISO
- Rassf5: acts upstream of or within, IMP (negatively regulates cell population proliferation) PMID:21194982
- Men1: acts upstream of or within, IMP PMID:11158604; IMP (negatively regulates cell population proliferation) PMID:12941803; IMP (negatively regulates cell population proliferation) PMID:14633735; IDA PMID:15044367; 7 more | involved in, ISO
- Stk11: involved in, IMP PMID:25329316; IEA; ISO
- Slfn2: acts upstream of or within, IDA PMID:9846487

Genes annotated directly: involved in, ISS; IEA; ISO (37):
Adarb1, Adgrg1, Cdc73, Cnot7, Ctcf, Ctnnb1, Dab2ip, Dis3l2, Dll4, Dnajb2, Erbb4, F2r, Fktn, Foxp3, Gtpbp4, Ifi35, Inhba, Insm1, Itga1, Itgb1bp1, Neurl1a, Nmi, Npm1, Ntrk1, P3h2,
Pim2, Ptk2b, Rps6ka2, Sh3bp4, Spin4, Tbx5, Tent5b, Tfap2b, Tob1, Wwc1, Wwc2, Zbtb49

Genes annotated directly: involved in, IEA; ISO (51):
- Acvrl1 (activin A receptor, type II-like 1)
- Aldh1a2 (aldehyde dehydrogenase family 1, subfamily A2)
- Alox8 (arachidonate 8-lipoxygenase)
- Ar (androgen receptor)
- Arid2 (AT-rich interaction domain 2)
- Avpr2 (arginine vasopressin receptor 2)
- Bmp5 (bone morphogenetic protein 5)
- Cdh13 (cadherin 13)
- Cdkn2a (cyclin dependent kinase inhibitor 2A)
- Cdkn2d (cyclin dependent kinase inhibitor 2D)
- Cldn19 (claudin 19)
- Cldn3 (claudin 3)
- Cops8 (COP9 signalosome subunit 8)
- Cyp27b1 (cytochrome P450, family 27, subfamily b, polypeptide 1)
- Ddah1 (dimethylarginine dimethylaminohydrolase 1)
- Enpp7 (ectonucleotide pyrophosphatase/phosphodiesterase 7)
- Frzb (frizzled-related protein)
- Gsdme (gasdermin E)
- Hras (Hras proto-oncogene, GTPase)
- Il1a (interleukin 1 alpha)
- Il1b (interleukin 1 beta)
- Ing4 (inhibitor of growth family, member 4)
- Kat2b (K(lysine) acetyltransferase 2B)
- Lmna (lamin A)
- Map2k1 (mitogen-activated protein kinase kinase 1)
- Myocd (myocardin)
- Nacc2 (nucleus accumbens associated 2, BEN and BTB (POZ) domain containing)
- Nherf1 (NHERF family PDZ scaffold protein 1)
- Niban2 (niban apoptosis regulator 2)
- P3h3 (prolyl 3-hydroxylase 3)
- Phb1 (prohibitin 1)
- Podn (podocan)
- Ptpn14 (protein tyrosine phosphatase, non-receptor type 14)
- Ptpru (protein tyrosine phosphatase receptor type U)
- Raf1 (Raf1 proto-oncogene, serine/threonine kinase)
- Rerg (RAS-like, estrogen-regulated, growth-inhibitor)
- Rgcc (regulator of cell cycle)
- Scin (scinderin)
- Sfrp1 (secreted frizzled-related protein 1)
- Sfrp2 (secreted frizzled-related protein 2)
- Smad6 (SMAD family member 6)
- Sod2 (superoxide dismutase 2, mitochondrial)
- St18 (suppression of tumorigenicity 18)
- Strn (striatin, calmodulin binding protein)
- Sult2b1 (sulfotransferase family, cytosolic, 2B, member 1)
- Tmem127 (transmembrane protein 127)
- Tns2 (tensin 2)
- Vdr (vitamin D (1,25-dihydroxyvitamin D3) receptor)
- Wdr6 (WD repeat domain 6)
- Zbtb17 (zinc finger and BTB domain containing 17)
- Zbtb7c (zinc finger and BTB domain containing 7C)

Genes annotated directly: involved in, ISO (67):
- Adm (adrenomedullin)
- Adora2b (adenosine A2b receptor)
- Adora3 (adenosine A3 receptor)
- App (amyloid beta precursor protein)
- Bdkrb2 (bradykinin receptor, beta 2)
- Bnipl (BCL2/adenovirus E1B 19kD interacting protein like)
- Brip1 (BRCA1 interacting protein C-terminal helicase 1)
- Ccn5 (cellular communication network factor 5)
- Cpeb1 (cytoplasmic polyadenylation element binding protein 1)
- Cth (cystathionine gamma lyase)
- Dnaja3 (DnaJ heat shock protein family (Hsp40) member A3)
- Ecrg4 (ECRG4 augurin precursor)
- Fbxo2 (F-box protein 2)
- Fosl1 (fos-like antigen 1)
- Foxa3 (forkhead box A3)
- Gal (galanin and GMAP prepropeptide)
- Gja1 (gap junction protein, alpha 1)
- Gjb6 (gap junction protein, beta 6)
- Gnrhr (gonadotropin releasing hormone receptor)
- Hmox1 (heme oxygenase 1)
- Hspa1b (heat shock protein family A (Hsp70) member 1B)
- Hspg2 (perlecan (heparan sulfate proteoglycan 2))
- Iapp (islet amyloid polypeptide)
- Ifit3b (interferon-induced protein with tetratricopeptide repeats 3B)
- Ifnb1 (interferon beta 1, fibroblast)
- Ifng (interferon gamma)
- Il10ra (interleukin 10 receptor, alpha)
- Il1rl1 (interleukin 1 receptor-like 1)
- Il6 (interleukin 6)
- Insl3 (insulin-like 3)
- Itgb1 (integrin beta 1 (fibronectin receptor beta))
- Kiss1 (KiSS-1 metastasis-suppressor)
- Kiss1r (KISS1 receptor)
- Mfn2 (mitofusin 2)
- Nos1 (nitric oxide synthase 1, neuronal)
- Nudt6 (nudix hydrolase 6)
- Optn (optineurin)
- Pemt (phosphatidylethanolamine N-methyltransferase)
- Pmp22 (peripheral myelin protein 22)
- Ppp1r15a (protein phosphatase 1, regulatory subunit 15A)
- Ppp2r5c (protein phosphatase 2, regulatory subunit B', gamma)
- Ptgis (prostaglandin I2 (prostacyclin) synthase)
- Ptgs2 (prostaglandin-endoperoxide synthase 2)
- Ptprf (protein tyrosine phosphatase receptor type F)
- Ptprk (protein tyrosine phosphatase receptor type K)
- Ptprz1 (protein tyrosine phosphatase receptor type Z, polypeptide 1)
- Rbm38 (RNA binding motif protein 38)
- Rnf139 (ring finger protein 139)
- Rxra (retinoid X receptor alpha)
- Sfrp5 (secreted frizzled-related sequence protein 5)
- Smad2 (SMAD family member 2)
- Taf6 (TATA-box binding protein associated factor 6)
- Tesl1 (testin LIM domain protein like 1)
- Tfap4 (transcription factor AP4)
- Tgfbr2 (transforming growth factor, beta receptor II)
- Thbs1 (thrombospondin 1)
- Tial1 (Tia1 cytotoxic granule-associated RNA binding protein-like 1)
- Tlr2 (toll-like receptor 2)
- Tmigd3 (transmembrane and immunoglobulin domain containing 3)
- Tnf (tumor necrosis factor)
- Trp73 (transformation related protein 73)
- Trpv2 (transient receptor potential cation channel, subfamily V, member 2)
- Vhl (von Hippel-Lindau tumor suppressor)
- Wnk2 (WNK lysine deficient protein kinase 2)
- Wnt9a (WNT family member 9A)
- Zfp503 (zinc finger protein 503)
- Zfp777 (zinc finger protein 777)

Genes annotated directly: involved in, ISO; IEA (21):
Adora1 Adora2a Bak1 Bche Cacnb4 Ddx20 Dhcr24 Fxyd2 Gabbr1 Hnf4a Nppc Pkp2 Ptger2 Ptpn1 Pttg1 Rara Reg1 Rxfp2 Sfrp4 Smad3 Srf

Genes annotated directly: involved in, ISS; ISO (18):
Gpld1 Pds5b Tes Ifit3 Cib1 Magi2 Pbrm1 Hmga1 Tesc Tmem196 Ptpn2 Gper1 Hspa1a Atf5 Cbfa2t3 Myo16 Dlc1 Hrg

Genes annotated directly: acts upstream of or within, ISO (4):
- Rnf41 (ring finger protein 41)
- Ccn6 (cellular communication network factor 6)
- Glmn (glomulin, FKBP associated protein)
- Cherp (calcium homeostasis endoplasmic reticulum protein)

Genes annotated directly: involved in, IEA (7):
- Ceacam2 (CEA cell adhesion molecule 2)
- Ilk (integrin linked kinase)
- Ctnnbip1 (catenin beta interacting protein 1)
- Tnfrsf9 (tumor necrosis factor receptor superfamily, member 9)
- Ceacam1 (CEA cell adhesion molecule 1)
- Hdac1 (histone deacetylase 1)
- Dlec1 (deleted in lung and esophageal cancer 1)

Genes annotated directly: involved in, ISS; IBA; IEA; ISO (4):
Nupr2 Kank2 Btg2 Minar1

Complexes and other annotated entities (2):
- Multimerin-2 complex: involved in, IDA PMID:25745997
- ULK1-ATG13-RB1CC1-ATG101 autophagy initiation complex: involved in, IDA PMID:21795849

GO term: negative regulation of cell population proliferation
Any process that stops, prevents or reduces the rate or extent of cell proliferation.
Identifier: GO:0008285
Synonyms: down regulation of cell proliferation; down-regulation of cell proliferation; downregulation of cell proliferation
Parent terms: is a regulation of cell population proliferation; is a negative regulation of cellular process
Regulates: negatively regulates cell population proliferation
Child terms with annotated genes: negative regulation of skeletal muscle cell proliferation (4); negative regulation of osteoblast proliferation (11); negative regulation of fibroblast proliferation (38); negative regulation of smooth muscle cell proliferation (73); negative regulation of epithelial cell proliferation (154); negative regulation of cardiac muscle cell proliferation (18); negative regulation of cell proliferation involved in contact inhibition (4); negative regulation of glial cell proliferation (22); negative regulation of growth plate cartilage chondrocyte proliferation (1); negative regulation of fat cell proliferation (7); negative regulation of leukocyte proliferation (94); negative regulation of mesenchymal cell proliferation (9); negative regulation of chorionic trophoblast cell proliferation (2); negative regulation of cell proliferation involved in kidney development (5); negative regulation of chondrocyte proliferation (5); negative regulation of cell proliferation in bone marrow (1); negative regulation of germ cell proliferation (4); negative regulation of cell proliferation involved in heart morphogenesis (3); negative regulation of neural precursor cell proliferation (33); negative regulation of stem cell proliferation (11); negative regulation of myoblast proliferation (2)
